mitochondrial nucleoid
Canis lupus familiaris, Gene Ontology annotations

The region of a mitochondrion to which the DNA is confined.

Identifier: GO:0042645
Parent terms: is a nucleoid; is a intracellular membraneless organelle; part of mitochondrial matrix
Child terms with annotated genes: mitochondrial chromosome (2)
Aspect: cellular component
Evidence codes: IBA biological aspect of ancestor; IEA electronic annotation

Genes annotated directly (1):
- POLQ (DNA polymerase theta): is active in, IEA

Genes annotated directly: located in, IEA (29):
ATAD3A, CLPX, DBT, DDX28, DHX30, DNA2, ELAC2, FASTKD2, GRSF1, HADHA, HSD17B10, HSPA9, LONP1, LRPPRC, LRRC59, MTERF1, MTERF2, MTNAP1, POLG, POLG2, POLRMT, PRORP, SHMT2, SUPV3L1, TERT,
TFB1M, TRMT10C, TWNK, UQCC2

Genes annotated directly: is active in, IBA | located in, IEA (5):
- A0A8I3PW20
- POLDIP2 (DNA polymerase delta interacting protein 2)
- SSBP1 (single stranded DNA binding protein 1)
- TEFM (transcription elongation factor, mitochondrial)
- TFAM (transcription factor A, mitochondrial)
